ITGB3 (Homo sapiens): relations recorded in curated interaction databases

ITGB3 interacts with ADAM15 (IntAct/HPRD) [PMID 11882657, 24789099]; ADAM23 (HPRD) [PMID 10749942]; AKT1 (BioGRID/HPRD) [PMID 10896934]; ANKS1B (IntAct) [PMID 12606711]; APP (IntAct/BioGRID) [PMID 12606711, 27221710]; BSG (IntAct) [PMID 17127621]; CALM1 (IntAct) [PMID 15156152]; CAPN1 (HPRD) [PMID 7592818]; CASK (IntAct) [PMID 12606711]; CCN3 (HPRD) [PMID 12902636]; CD36 (BioGRID/HPRD) [PMID 11238109]; CD47 (HPRD) [PMID 9169439, 10037797, 10549293]; CD9 (HPRD) [PMID 10429193]; CDH13 (IntAct) [PMID 33972691]; CDK1 (BioGRID) [PMID 10896934]; CIB1 (BioGRID/HPRD) [PMID 9030514, 24163826]; COL1A2 (HPRD) [PMID 1693626]; COL4A3 (HPRD) [PMID 12682293]; COL6A3 (HPRD) [PMID 8387021]; CTSG (HPRD) [PMID 8400294]; CX3CL1 (IntAct) [PMID 23125415, 24789099]; CX3CR1 (IntAct) [PMID 23125415]; DAB1 (HPRD) [PMID 12606711]; DAB2 (HPRD) [PMID 12606711]; DOK1 (BioGRID/HPRD) [PMID 12606711, 19843520].
ITGB3 interacts with EPHA2 (BioGRID) [PMID 23874206]; EPS8 (IntAct/HPRD) [PMID 12606711]; F11R (HPRD) [PMID 11171323, 12750158]; F2 (HPRD) [PMID 9864377]; FBLN2 (HPRD) [PMID 10848816]; FCER2 (HPRD) [PMID 10037797]; FERMT3 (BioGRID) [PMID 25609252]; FGA (BioGRID/HPRD) [PMID 9058485, 11460491]; FGFR1 (BioGRID) [PMID 27371729]; FGG (IntAct/BioGRID/HPRD) [PMID 10747940, 16877710, 24789099, 25398877]; FLNA (IntAct/DIP/BioGRID) [PMID 11807098, 25849143]; FLNB (BioGRID) [PMID 11807098]; FN1 (IntAct/DIP/BioGRID/HPRD) [PMID 1694173, 11478883, 24658351, 24789099]; GABARAP (IntAct) [PMID 33436498]; GABARAPL2 (IntAct) [PMID 33436498]; GRIA2 (BioGRID) [PMID 22232691]; GRP (IntAct) [PMID 12606711]; GSN (HPRD) [PMID 11577104]; GULP1 (IntAct) [PMID 12606711]; HRAS (BioGRID) [PMID 30655611]; IFNB1 (IntAct) [PMID 29414325]; ILK (BIND/BioGRID) [PMID 12372433]; ITGA2 (HPRD) [PMID 10429193]; ITGA2B (BIND/IntAct/DIP/BioGRID/HPRD) [PMID 1429573, 7531639, 8132607, 8400294, 8663236, 9030514 and 18 more]; ITGA4 (IntAct/BioGRID) [PMID 24789099, 25792870].
ITGB3 interacts with ITGA5 (IntAct/BioGRID/HPRD) [PMID 1694173, 7532190, 8387021, 9864377, 10358085, 10684262 and 4 more]; ITGAV (BIND/IntAct/DIP/BioGRID/HPRD) [PMID 2138612, 2478219, 10037797, 10549293, 10749942, 10835423 and 17 more]; ITGB1 (IntAct/BioGRID/HPRD) [PMID 8831898, 21134644, 24789099, 25792870]; ITGB3BP (BioGRID/HPRD) [PMID 7593198, 11864709]; ITGB5 (BIND) [PMID 11884718]; KDR (BioGRID/HPRD) [PMID 10022831, 25644401]; LAMA4 (HPRD) [PMID 12445830]; LYN (IntAct) [PMID 14593208]; MAP1LC3A (IntAct) [PMID 33436498]; MAP1LC3B (IntAct) [PMID 33436498]; MAP1LC3C (IntAct) [PMID 33436498]; MAPK3 (BioGRID) [PMID 23640055]; MAPK8IP1 (IntAct) [PMID 12606711]; MIIP (BioGRID) [PMID 36130933]; MMP2 (BioGRID) [PMID 23254288]; MYO10 (BIND) [PMID 15156152]; NCOR1 (BIND) [PMID 11927607]; NEDD9 (BioGRID) [PMID 35599981]; NID1 (HPRD) [PMID 8831898]; NUMB (HPRD) [PMID 12606711]; P2RY2 (HPRD) [PMID 11331301]; P4HB (BioGRID) [PMID 21670307]; PAK4 (BioGRID) [PMID 23254288]; PDGFRA (BioGRID) [PMID 11953315]; PDGFRB (BioGRID) [PMID 10964931].
ITGB3 interacts with PDK1 (BioGRID) [PMID 10896934]; PDPK1 (HPRD) [PMID 10896934]; PECAM1 (BioGRID/HPRD) [PMID 10982404]; PIP5K1C (IntAct) [PMID 35044719]; PLA2G2A (BioGRID) [PMID 18635536]; PLA2G4A (BioGRID) [PMID 18840708]; PLPP3 (HPRD) [PMID 16099422]; PRKCB (BioGRID) [PMID 18840708]; PTK2 (BIND/BioGRID/HPRD) [PMID 8649427, 9169439, 11927607, 19889638]; PTK2B (BioGRID/HPRD) [PMID 11683411]; PTN (BioGRID) [PMID 19141530]; PTPN1 (IntAct) [PMID 16115959]; PTPN11 (IntAct) [PMID 12791772]; PTPRZ1 (IntAct/BioGRID) [PMID 19141530, 20639902]; PXN (BioGRID/HPRD) [PMID 11683411]; RABGAP1 (IntAct) [PMID 12606711]; RGS12 (IntAct) [PMID 12606711]; RIGI (BioGRID) [PMID 32513696]; SHC1 (BIND/BioGRID/HPRD) [PMID 10896934, 10964917, 19889638]; SPP1 (HPRD) [PMID 7532190]; SQSTM1 (IntAct) [PMID 33436498]; SRC (BioGRID/HPRD) [PMID 10896934, 11723131]; STRN3 (BIND) [PMID 15378069]; SYK (BioGRID) [PMID 11042121]; TGM2 (HPRD) [PMID 10684262].
ITGB3 interacts with THBS1 (BioGRID/HPRD) [PMID 2478219, 14963009]; THY1 (HPRD) [PMID 15897908]; TLN1 (BIND/IntAct/BioGRID/HPRD) [PMID 8663236, 10497223, 11412103, 11932255, 12535520, 16546176 and 2 more]; TNS2 (IntAct/HPRD) [PMID 12606711]; TUBB3 (HPRD) [PMID 11877390]; UBQLN1 (HPRD) [PMID 10549293]; VIM (BioGRID) [PMID 18840708]; VTN (IntAct/HPRD) [PMID 1694173, 10835423, 16195248]; VWF (IntAct) [PMID 1694173, 30305279]; ZFP36L2 (BioGRID) [PMID 29449217].
ITGB3 is in a complex with ADAM12 (CORUM) [PMID 24006261]; ADAM15 (CORUM) [PMID 11882657]; ADAM23 (CORUM) [PMID 10749942]; CCN3 (CORUM) [PMID 12902636]; CD47 (CORUM) [PMID 7691831, 9169439, 10037797, 10429193]; CD9 (CORUM) [PMID 10429193]; CIB1 (CORUM) [PMID 9030514]; COL4A3 (CORUM) [PMID 12682293]; COL6A3 (CORUM) [PMID 8387021]; EGFR (CORUM) [PMID 15834425]; F11R (CORUM) [PMID 11171323, 12750158]; FCER2 (CORUM) [PMID 10037797]; FGF1 (CORUM) [PMID 18441324, 20422052]; FGFR1 (CORUM) [PMID 20422052]; FN1 (CORUM) [PMID 10684262]; GP1BA (CORUM) [PMID 10429193]; ICAM4 (CORUM) [PMID 12477717]; ITGA2B (IntAct/CORUM) [PMID 8132607, 8663236, 9030514, 9169439, 10429193, 10684262 and 5 more]; ITGA5 (CORUM) [PMID 8387021]; ITGAV (IntAct/CORUM) [PMID 2478219, 7532190, 7691831, 8798654, 9256478, 10037797 and 17 more]; LAMA4 (CORUM) [PMID 16824487]; MMP14 (CORUM) [PMID 24006261]; PLPP3 (CORUM) [PMID 16099422]; PTK2 (CORUM) [PMID 9169439]; PTK2B (CORUM) [PMID 11683411].
ITGB3 is in a complex with PXN (CORUM) [PMID 11683411]; SLC3A2 (CORUM) [PMID 18032696]; SPP1 (CORUM) [PMID 7532190, 9256478]; SRC (CORUM) [PMID 9169439]; TGM2 (CORUM) [PMID 10684262]; THBS1 (CORUM) [PMID 2478219]; TLN1 (CORUM) [PMID 8663236]; VTN (CORUM) [PMID 10835423].